Organism: Sus scrofa
Source: Gene Ontology annotations
Aspect: biological process
Evidence codes: IBA biological aspect of ancestor; IEA electronic annotation

Genes annotated directly: involved in, IBA (6):
- F1STP6
- SPTY2D1 (SPT2 chromatin protein domain containing 1)
- LOC100156985 (DNA-directed RNA polymerases I, II, and III subunit RPABC5 pseudogene)
- A0A286ZYL9
- POLR2F
- POLR2L

Genes annotated directly: involved in, IEA (6):
- POLR1A
- POLR1G
- TAF1C
- TAF1B
- TAF1A
- RRN3

Further genes annotated to more specific terms (13):
- TTF1
- POLR1D
- POLR1C
- POLR1F
- POLR2E
- LIPE (lipase E, hormone sensitive type)
- POLR1E
- CAVIN1 (caveolae associated protein 1)
- SMARCB1 (SWI/SNF related, matrix associated, actin dependent regulator of chromatin, subfamily b, member 1)
- POLR1H
- SMARCA4 (SWI/SNF related, matrix associated, actin dependent regulator of chromatin, subfamily a, member 4)
- TCOF1 (treacle ribosome biogenesis factor 1)
- POLR2K

GO term: transcription by RNA polymerase I
The synthesis of RNA from a DNA template by RNA polymerase I (RNAP I), originating at an RNAP I promoter.
Identifier: GO:0006360
Synonyms: transcription from Pol I promoter; transcription from RNA polymerase I promoter
Parent terms: is a DNA-templated transcription
Child terms with annotated genes: transcription initiation at RNA polymerase I promoter (11); transcription elongation by RNA polymerase I (10); termination of RNA polymerase I transcription (3); nucleolar large rRNA transcription by RNA polymerase I (4)
